# PRDM5 (PR/SET domain 5)

Organism: Homo sapiens
Source: ChEA3 tissue library, liver
Content: genes co-expressed with the factor in samples of this tissue

Co-expressed genes (300):
PUS7L, CTD-2554C21.2, CCDC169, EFCAB3, CHMP1B2P, FER, DDHD1, IGFL4, COL19A1, DYNAP, RP11-9J18.1, RP11-749H20.3, RP11-526A4.1, TIGD1, ZNF519, PIK3C3, RP11-484L7.2, MBD5, LCORL, BIRC6, GLB1L3, AP002962.1, ERCC6L2, RP11-453N18.1, AL023806.1,
DELEC1, MAGI2, ARHGAP11B, RP5-1063M23.3, STXBP4, CCDC144A, RP11-646I6.3, TPRXL, CCDC30, CREB1, FGF13, WRN, ZNF571, UNC80, CHD9, NEGR1, SULT1C5P, MMS22L, REDIC1, LHFPL5, ZNF471, HTN3, ZNF460, USP34, GADL1,
IQCF3, WTIP, CLLU1, SETMAR, TAC4, SCG3, KIF27, CCDC144BP, ATAD2B, CYP46A1, DNM1P51, GPR63, ADAM32, LCOR, RP11-726G1.1, POTEC, RP11-849H4.2, EPPIN, CAPS2, NPAP1, RPL3L, RBM12B, ZNF678, RP11-47I22.4, SYT16,
ANKRD20A3P, STXBP5, NBEA, TMC2, VPS13A, SLC14A2, MCPH1, KCNV1, TBC1D32, CSPG4P12, SLC38A6, CLASP2, TTC21B, BEND6, ZC3H6, TMEM67, ERVW-1, ABRAXAS1, CCDC148, POFUT3, WDFY3, ARHGAP28, EDRF1, XKR4, XKR5,
KIAA2012, SYCP1, G2E3, RGR, LINC00680, PRR4, PRDM7, RIF1, KRT18P31, SENP5, TTN, RGS13, CDC14A, PPP1R12A, DNAH14, OPRM1, DNAI4, CTD-2311M21.2, INSL6, GPATCH2L, TAS2R30, EFCAB5, TEX9, CEP192, CCDC180,
FBXL13, GAN, RP11-551L14.4, RP11-226E21.4, SHPRH, CCDC18, STK33, USP37, VPS13B, HACE1, KIAA0825, CSNK1A1, PPP6R3, ZNF286A, APOL4, SHC4, DCP2, MAP4K5, FBXL2, TET1, ZFAT, AGO2, CCDC171, ZNF714, ZNF200,
ZNF426, BBX, FAM151B, TPH2, UHRF2, ZNF286B, ZNF805, ZNF124, CCSAP, EFHC1, P2RY1, ZNF43, OLA1P3, ERVFRD-1, ZNF772, SMAD2, AC008072.1, ZNF670-ZNF695, BARD1, NTRK3, TAF1, USP33, PPP5D1P, ZNF233, TTC34,
USP49, SUCLG2P4, RP11-455G16.1, RP11-460G11.2, LRRC8B, RP11-687F6.4, DNAJB14, AMER2, ZDHHC15, ZNF891, CFAP92, ZNF549, CDKAL1, ZNF141, RP11-536C10.3, CCDC122, XRCC2, RPGRIP1L, HLA-DPB2, AC000367.1, PHIP, ARK2N, RP11-382A20.3, ZNF529, AC002429.5,
MAP3K1, ALG10B, FAR2, NPAT, PCNX4, RO60, POU5F2, RP3-449O17.1, ESCO2, MTRFR, TMF1, ZNF551, RANBP17, PHACTR2, RIC1, SPINK9, RP11-169L17.3, SLC35F4, TEX35, ACAP2, CEP135, ZNF154, BDP1, TMC3, TIAM2,
ZBTB34, METTL6, ZCCHC7, AFG2A, INTU, TET2, SMG1P2, DHX57, SNX13, CYB5R4, LINC02898, OBI1, OPRD1, VTI1A, TPTEP1, DNAL1, INO80D, MYO9A, ZC3H12B, HLA-L, GIGYF2, CCSER1, PIKFYVE, TMEM236, MOB1A,
BBS12, ZMYM4, ZSCAN5A, ZNF585A, LRBA, TAS2R13, RUFY2, ZNF518B, PCDHA4, DMXL1, CSNK1G1, STAM, ANKRD36, GOLGA2P11, CEP295, BMS1P17, RBM15, DUSP19, KIDINS220, SLMAP, ADCY2, ZNF660, NEK1, RP11-176H8.1, ZNF267,
LSAMP, RP11-308D16.2, SANBR, ZNF780A, HELB, SMG1P5, EPS15P1, LRRC37B, SKINT1L, ZNF19, CORIN, ZNF382, KRABD5, SMIM8, BEST3, RGMA, NCOR1, TRIP12, MCM9, ZNF850, CCDC88A, SMARCA5, RP11-203I2.2, RSF1, LINS1
